Organism: Homo sapiens
Source: TransmiR v3, literature

Repressed microRNAs (3):
- hsa-mir-23a: PMID 24457242
- hsa-mir-27a: PMID 24457242
- hsa-mir-24-2: PMID 24457242

Transcription factor: ZIC1 (Zic family zinc finger 1)
